Phenotype: Hyposmia
Organism: Homo sapiens
Source: Human Phenotype Ontology gene annotations
A decreased sensitivity to odorants (that is, a decreased ability to perceive odors).
Identifier: HP:0004409
Synonyms: Decreased smell sensation; Sense of smell impaired
Parent terms: is a Abnormality of the sense of smell

Genes with this phenotype in their diseases (55):
- ADCY3 (adenylate cyclase 3): body mass index quantitative trait locus 19 (OMIM:617885, 2/4)
- ANOS1 (anosmin 1): hypogonadotropic hypogonadism 1 with or without anosmia (OMIM:308700); Kallmann syndrome (ORPHA:478, very frequent)
- ATP13A2 (ATPase cation transporting 13A2): Kufor-Rakeb syndrome (OMIM:606693)
- ATP7B (ATPase copper transporting beta): Wilson disease (OMIM:277900, 1/1)
- CCDC141 (coiled-coil domain containing 141): Kallmann syndrome (ORPHA:478, very frequent)
- CEP290 (centrosomal protein 290): Leber congenital amaurosis 10 (OMIM:611755)
- CHD7 (chromodomain helicase DNA binding protein 7): Kallmann syndrome (ORPHA:478, very frequent)
- DCC (DCC netrin 1 receptor): Kallmann syndrome (ORPHA:478, very frequent)
- DDX6 (DEAD-box helicase 6): intellectual developmental disorder with impaired language and dysmorphic facies (OMIM:618653, 1/4)
- DNAJC13 (DnaJ heat shock protein family (Hsp40) member C13): Hereditary late-onset Parkinson disease (ORPHA:411602, frequent)
- DNAJC6 (DnaJ heat shock protein family (Hsp40) member C6): Young-onset Parkinson disease (ORPHA:2828, occasional)
- DUSP6 (dual specificity phosphatase 6): Kallmann syndrome (ORPHA:478, very frequent)
- EIF4G1 (eukaryotic translation initiation factor 4 gamma 1): Hereditary late-onset Parkinson disease (ORPHA:411602, frequent)
- EMX2 (empty spiracles homeobox 2): Kallmann syndrome (ORPHA:478, very frequent)
- EPG5 (ectopic P-granules 5 autophagy tethering factor): neurodevelopmental disorder with parkinsonism or other movement abnormalities (OMIM:621506, 5/7)
- FEZF1 (FEZ family zinc finger 1): Kallmann syndrome (ORPHA:478, very frequent)
- FGF17 (fibroblast growth factor 17): Kallmann syndrome (ORPHA:478, very frequent)
- FGF8 (fibroblast growth factor 8): hypogonadotropic hypogonadism 6 with or without anosmia (OMIM:612702, 1/8); Kallmann syndrome (ORPHA:478, very frequent)
- FGFR1 (fibroblast growth factor receptor 1): hypogonadotropic hypogonadism 2 with or without anosmia (OMIM:147950, 1/8); Kallmann syndrome (ORPHA:478, very frequent)
- FLRT3 (fibronectin leucine rich transmembrane protein 3): hypogonadotropic hypogonadism 21 with or without anosmia (OMIM:615271); Kallmann syndrome (ORPHA:478, very frequent)
- GBA1 (glucosylceramidase beta 1): Hereditary late-onset Parkinson disease (ORPHA:411602, frequent)
- GIGYF2 (GRB10 interacting GYF protein 2): Hereditary late-onset Parkinson disease (ORPHA:411602, frequent)
- HESX1 (HESX homeobox 1): Kallmann syndrome (ORPHA:478, very frequent)
- HS6ST1 (heparan sulfate 6-O-sulfotransferase 1): Kallmann syndrome (ORPHA:478, very frequent)
- HTRA2 (HtrA serine peptidase 2): Young-onset Parkinson disease (ORPHA:2828, occasional)
- IFT27 (intraflagellar transport 27): Bardet-Biedl syndrome 19 (OMIM:615996)
- IL17RD (interleukin 17 receptor D): Kallmann syndrome (ORPHA:478, very frequent)
- LRRK2 (leucine rich repeat kinase 2): autosomal dominant Parkinson disease 8 (OMIM:607060); Hereditary late-onset Parkinson disease (ORPHA:411602, frequent); Young-onset Parkinson disease (ORPHA:2828, occasional)
- LZTFL1 (leucine zipper transcription factor like 1): Bardet-Biedl syndrome 17 (OMIM:615994, 1/2)
- NDNF (neuron derived neurotrophic factor): Kallmann syndrome (ORPHA:478, very frequent)
- NSMF (NMDA receptor synaptonuclear signaling and neuronal migration factor): hypogonadotropic hypogonadism 9 with or without anosmia (OMIM:614838)
- PARK7 (Parkinsonism associated deglycase): Young-onset Parkinson disease (ORPHA:2828, occasional)
- PINK1 (PTEN induced kinase 1): Young-onset Parkinson disease (ORPHA:2828, occasional)
- PODXL (podocalyxin like): Young-onset Parkinson disease (ORPHA:2828, occasional)
- PRKN (parkin RBR E3 ubiquitin protein ligase): Young-onset Parkinson disease (ORPHA:2828, occasional)
- PROK2 (prokineticin 2): hypogonadotropic hypogonadism 4 with or without anosmia (OMIM:610628, 2/4); Kallmann syndrome (ORPHA:478, very frequent)
- PROKR2 (prokineticin receptor 2): hypogonadotropic hypogonadism 3 with or without anosmia (OMIM:244200, 5/10); Kallmann syndrome (ORPHA:478, very frequent)
- PTPN11 (protein tyrosine phosphatase non-receptor type 11): LEOPARD syndrome 1 (OMIM:151100)
- RAB32 (RAB32, member RAS oncogene family): Parkinson disease 26, autosomal dominant, susceptibility to (OMIM:620923, 4/5)
- RAB3A (RAB3A, member RAS oncogene family): Spinocerebellar ataxia 52 (OMIM:621535, 2/2)
- SCN9A (sodium voltage-gated channel alpha subunit 9): channelopathy-associated congenital insensitivity to pain, autosomal recessive (OMIM:243000)
- SCP2 (sterol carrier protein 2): sterol carrier protein 2 deficiency (OMIM:613724, 1/1)
- SEMA3A (semaphorin 3A): hypogonadotropic hypogonadism 16 with or without anosmia (OMIM:614897, 2/3); Kallmann syndrome (ORPHA:478, very frequent)
- SLC39A14 (solute carrier family 39 member 14): hyperostosis cranialis interna (OMIM:144755)
- SMCHD1 (structural maintenance of chromosomes flexible hinge domain containing 1): Hyposmia-nasal and ocular hypoplasia-hypogonadotropic hypogonadism syndrome (ORPHA:2250, very frequent)
- SNCA (synuclein alpha): Hereditary late-onset Parkinson disease (ORPHA:411602, frequent); Young-onset Parkinson disease (ORPHA:2828, occasional)
- SOX10 (SRY-box transcription factor 10): Kallmann syndrome (ORPHA:478, very frequent)
- SPRY4 (sprouty RTK signaling antagonist 4): hypogonadotropic hypogonadism 17 with or without anosmia (OMIM:615266); Kallmann syndrome (ORPHA:478, very frequent)
- SYNJ1 (synaptojanin 1): Young-onset Parkinson disease (ORPHA:2828, occasional)
- TACR3 (tachykinin receptor 3): Kallmann syndrome (ORPHA:478, very frequent)
- TSHZ1 (teashirt zinc finger homeobox 1): aural atresia, congenital (OMIM:607842)
- UCHL1 (ubiquitin C-terminal hydrolase L1): Young-onset Parkinson disease (ORPHA:2828, occasional)
- VPS13C (vacuolar protein sorting 13 homolog C): Young-onset Parkinson disease (ORPHA:2828, occasional)
- VPS35 (VPS35 retromer complex component): Hereditary late-onset Parkinson disease (ORPHA:411602, frequent)
- WDR11 (WD repeat domain 11): Kallmann syndrome (ORPHA:478, very frequent)

Genes in whose patients this phenotype was looked for and not seen (1):
- PRDM12 (PR/SET domain 12): congenital insensitivity to pain-hypohidrosis syndrome (OMIM:616488, 0/18)
